Gene set: central nervous system development (GO:0007417)
Species: Danio rerio
Database: FishEnrichr library GO Biological Process 2018
Set type: genes annotated to a Gene Ontology biological process

Genes (51):
- adcyap1a (adenylate cyclase activating polypeptide 1a)
- adcyap1b (adenylate cyclase activating polypeptide 1b)
- amigo1 (adhesion molecule with Ig like domain 1)
- amigo3 (adhesion molecule with Ig like domain 3)
- bcl11aa (BCL11 transcription factor A a)
- bcl11ab (BCL11 transcription factor A b)
- brd2a (bromodomain containing 2a)
- capn1a (calpain 1, (mu/I) large subunit a)
- clp1 (cleavage factor polyribonucleotide kinase subunit 1)
- crb2a (crumbs cell polarity complex component 2a)
- ddc (dopa decarboxylase)
- fgf8a (fibroblast growth factor 8a)
- fxr1 (FMR1 autosomal homolog 1)
- fxr2 (FMR1 autosomal homolog 2)
- gba2 (glucosylceramidase beta 2)
- glrx2 (glutaredoxin 2)
- hapln2 (hyaluronan and proteoglycan link protein 2)
- hapln3 (hyaluronan and proteoglycan link protein 3)
- hapln4 (hyaluronan and proteoglycan link protein 4)
- hdac1 (histone deacetylase 1)
- hgfa (hepatocyte growth factor a)
- hgfb (hepatocyte growth factor b)
- kctd13 (potassium channel tetramerization domain containing 13)
- kdm6a (lysine demethylase 6A)
- kdm6al (lysine (K)-specific demethylase 6A, like)
- kirrel2 (kirre like nephrin family adhesion molecule 2)
- lhx2b (LIM homeobox 2b)
- LOC103911606
- loxl3a (lysyl oxidase like 3a)
- loxl3b (lysyl oxidase like 3b)
- mvp (major vault protein)
- ncanb (neurocan b)
- ppp4ca (protein phosphatase 4, catalytic subunit a)
- ptpro (protein tyrosine phosphatase receptor type O)
- qtman (queuosine-tRNA mannosyltransferase)
- rps15a (ribosomal protein S15a)
- rtn4a (reticulon 4a)
- rtn4b (reticulon 4b)
- scinla (scinderin like a)
- shha (sonic hedgehog signaling molecule a)
- slc2a2 (solute carrier family 2 member 2)
- smarca4a (SWI/SNF related BAF chromatin remodeling complex subunit ATPase 4a)
- sox2 (SRY-box transcription factor 2)
- sox3 (SRY-box transcription factor 3)
- sox6 (SRY-box transcription factor 6)
- taok2a (TAO kinase 2a)
- tbc1d23 (TBC1 domain family, member 23)
- tmem260 (transmembrane protein 260)
- tnfrsf19 (tumor necrosis factor receptor superfamily, member 19)
- tnfrsf21 (tumor necrosis factor receptor superfamily, member 21)
- wnt8a (wingless-type MMTV integration site family, member 8a)
